Separation Anxiety Disorder
Homo sapiens, Harmonizome dataset DisGeNET Gene-Disease Associations

An anxiety disorder that involves the feeling of excessive and inappropriate levels of anxiety over being separated from a person to whom the individual has a strong emotional attachment or place. (Human Disease Ontology, DOID_10685)

Link: https://www.disgenet.org/browser/0/1/0/C0003477
Set type: disease
Association: gene-disease associations curated from genetic association studies
Measurement: genetic association by data aggregation from genome-wide association and other genetic association studies

Genes (12):
- OXTR (oxytocin receptor)
- TSPO (translocator protein)
- ARSA (arylsulfatase A)
- DRD4 (dopamine receptor D4)
- GTF2I (general transcription factor IIi)
- CHGA (chromogranin A)
- ACE (angiotensin I converting enzyme)
- NAA50 (N-alpha-acetyltransferase 50, NatE catalytic subunit)
- GNB3 (G protein subunit beta 3)
- OPRM1 (opioid receptor mu 1)
- ATF7IP (activating transcription factor 7 interacting protein)
- GAD1 (glutamate decarboxylase 1)
